Set: TACR3
Species: Homo sapiens
Database: Harmonizome dataset Pathway Commons Protein-Protein Interactions
Description: tachykinin receptor 3. This gene belongs to a family of genes that function as receptors for tachykinins. Receptor affinities are specified by variations in the 5'-end of the sequence. The receptors belonging to this family are characterized by interactions with G proteins and 7 hydrophobic transmembrane regions. This gene encodes the receptor for the tachykinin neurokinin 3, also referred to as neurokinin B. [provided by RefSeq, Jul 2008] (NCBI Entrez Gene Database, 6870)
Link: http://www.ncbi.nlm.nih.gov/gene/6870
Set type: interacting protein
Association: protein-protein associations from low-throughput or high-throughput protein-protein interaction data
Measurement: association by data aggregation

Genes (5):
- TAC4 (tachykinin precursor 4)
- TAC3 (tachykinin precursor 3)
- TAC1 (tachykinin precursor 1)
- GPRASP1 (G protein-coupled receptor associated sorting protein 1)
- HNF1A (HNF1 homeobox A)
